Transcription factor: Hsf1 (heat shock factor 1)
Species: Mus musculus
Database: TFLink, small- and large-scale evidence

Targets (899):
Ears2, Acot7, Actb, Mrps6, Chchd2, Cd44, Fbxo36, Cetn4, Skic3, Micos13, Gtf3c6, Fbxo42, Cish, Coa3, Wbp4, Rwdd3, Ebf1, Mga, Kin, Dcp1a, Tmed8, Clu, Anp32a, Bpnt1, Phb1,
Rpl7l1, Cux2, Gm10720, Oaz1, Mrps33, Acp6, Trim26, Kcnq5, Cdr2, Abce1, Sucla2, 9430015G10Rik, Mrps7, Cebpb, Hikeshi, Etfdh, Pex1, Nus1, Jarid2, Stc2, Ablim1, Arhgef1, Wnt1, Ywhah, Dnajb11,
Cyb561, Dcun1d5, Dzank1, Csrnp2, Cep85, Pigz, Pip5k1a, Oxct1, Ywhae, Eif2s2, Kctd20, Slc38a2, Atad2, Dus1l, Gm4894, Adcy7, Cmklr1, Kctd18, Wdr77, Lsm5, Polr3gl, Aco1, Gm26938, Esr1, Fgfr1op2,
Serpinb6b, Clptm1, Eif5, Polr3e, Ubfd1, Aox1, Arl6ip4, Secisbp2l, Cnep1r1, Hspb8, Slc37a2, Ppp6r3, Stat6, Serpinh1, Mtnd1, Sidt2, Lrsam1, Spaca6, Dnajb2, Des, Atp6v1g1, Uspl1, Ipo7, P4ha3, Ppp1r3c,
Dux, Ergic1, Nudt13, Gtf2h2, Usp30, Edf1, Cacybp, Ddx52, Zcchc8, Rere, Gprasp1, Lcor, 1700064H15Rik, Emc6, Rhoj, Sinhcaf, Mdh1b, Ubxn4, Mtnd5, Larp7, Lasp1, Laptm4b, Gm16253, Deaf1, Nr2f2,
Rpl28, Krt13, Gm11168, Limk1, Aldh1a2, Galnt13, Mndal, Fitm2, Rpl22, Phlda1, Amotl2, Catsper2, Sfi1, Brpf1, Myl12b, Sf3b2, Med16, Cdk5, Parp3, Ccnl1, Timm9, Mrpl16, Ywhag, Castor1, Phc3,
Them4, Saraf, Kansl3, Gnb1, Mov10, Mapk6, Rbm42, Capn3, Sphk1, Ttc41, Rnf34, Hist1h2ap, Hspb1, Mtf1, Nutf2, Slc27a4, Duoxa1, Fam161a, Hsp90aa1, Palb2, Cep295nl, Prkag3, Atp13a3, Pias2, Tpi1,
Grsf1, Cryab, Cenpk, Slc4a2, Zfp623, Slc15a3, Med13l, Parl, Zbtb7b, Celf5, Tra2b, Lhx9, Hmga2, Trim65, Gm20390, Parp2, Ncam1, Hinfp, Gabre, Tbl1x, Slc29a1, Bora, Psma7, Ms4a4c, Hmg20a,
Opn1sw, Golga1, Wbp2, Mdga1, Ankrd34a, Rbms2, Mns1, Mynn, Edn2, Ccdc117, Cys1, Abcd1, Oxsr1, Hspa1b, H4c1, Ndufs8, Dram2, Maged1, Psap, Snx1, Colgalt1, Kctd9, Dip2a, Lurap1l, Atpsckmt,
Creb3l3, Zfand5, Slc5a3, Cpn1, Ptpn22, Synj2, Wdfy1, Msh3, Slc11a2, Eif4a2, Nup58, 4930503L19Rik, Dync2h1, Elovl5, Rexo2, Ptger4, St6galnac6, Colec12, Ube2g2, Ptov1, Naa30, Poc1a, Ier5l, Prmt5, Gm10719,
Stim1, Glp1r, Gng7, Ppp2cb, Idh1, Rcan2, Zfp329, Erp44, Neurl1a, Rgs12, Sapcd2, Ap4e1, Thbs3, Phrf1, Abcg2, Zfp827, Stard6, Ddr2, Ncln, Plod1, Rbm8a, Ptpn1, Rplp2, Ccnl2, Zscan29,
H2-D1, Hspe1, Ppwd1, Ciao2a, Vwa1, H2ac23, Hycc1, Ccdc15, B9d1, Ctnna3, Ifitm2, Ambra1, Umps, Proca1, A630095N17Rik, Tfeb, Gdi1, Map2k4, Cisd1, Frmd4a, Tia1, Dusp14, St13, Atp8b2, Dnajb12,
Hspd1, Cct3, Cct8, Cfap126, Ccdc62, Azin1, Myrf, Hspa4l, Stag2, Actr5, Bag3, Tns1, Adi1, Rps9, Rprm, Ascc1, Cbx4, Asb18, Stk11ip, Gm13090, Rps13, 9930022D16Rik, Slc43a2, Wdr1, Snrpb2,
Dpm3, Ptges3, Tspyl2, Tmem167, Zfp46, Fgf2, Tsen34, Gm11110, Mthfs, Plekhg2, Ckap2, Tpt1, P4ha1, Afmid, Rbm25, Arhgef12, Wsb2, P4ha2, Tor4a, Ahsa1, Arid4a, Hspa4, Tsacc, Prkar1b, Tex2,
Timm10, Focad, Dnajb5, Mrps35, Tcirg1, Etv6, Cct4, Sun1, Atp5pb, Knl1, Slc31a2, Arsk, Mboat7, Slc35c1, Foxp1, Tbc1d17, Rbsn, Dedd, Snx17, Nme1, Fchsd2, Rps18, Chordc1, Slc39a3, Tns3,
Sacm1l, Fcrl1, Tmf1, Sf1, Zswim1, Fam76b, Mtx1, Dact2, Tmod1, Clns1a, Rnf115, Fbxl14, Rbx1, Il1rl1, Atg7, Slc35e2, Bnip1, Ptpn13, H2ac13, Atic, Trim2, Vsig10, Thtpa, Gm21738, Mthfr,
Fbxo31, Abt1, Ctr9, Acp2, Trmt1l, Krtap1-5, Ddx47, Nfya, Aaas, Mmaa, Yap1, Zfp760, Trafd1, Asap1, Wnk1, Pla2g6, Ppm1b, Eif2b4, Hivep1, Psmg1, Samd15, Gpbp1, Tmbim1, Cybc1, Ly6k,
Or5t9, Tut1, Pds5b, Dcaf17, Dctn5, Abhd3, Ggnbp1, Mettl26, Morc4, Arhgap10, Uqcc4, Rab11a, Vipas39, Orc5, Adgra3, Prcc, Ptpa, C1galt1c1, Mettl8, Polr2h, Kntc1, Zfp949, Xpnpep3, Pyroxd1, Oga,
Mtnd2, Slc35a5, Pradc1, Rfc4, Hspa8, Ccn5, Cerkl, Fas, Gas2l3, Polr3f, Abcc5, Krtap4-25, Galnt4, Smarcc2, Krt19, Ccn1, Aptx, Psmb3, Atf1, Tbccd1, Slc1a7, Fkbp8, Ahsa2, Wee1, Unc45b,
Ache, Akr1c18, Ankrd46, Dut, Tbx15, 9130213A22Rik, Mt2, Tomm22, Plekhf2, Fam131b, Cacna1c, Cstf1, Plscr4, Suv39h2, Cxcl10, Fxr1, Sat2, Xrcc4, Efnb1, Ankrd40, Peli1, Tpbg, Dnaja4, Fbxl18, 2700049A03Rik,
Tmsb10, Nme2, Rac1, Mks1, Ubqln1, Zfpm2, Zbtb38, Cald1, Sema6b, Hspa9, Sh3d19, Slc4a4, Zfp661, Specc1, Coasy, Fastkd2, Mtnd6, Jade1, Zfand1, Art3, Dlc1, Apba3, Lipe, Agbl5, Rsrp1,
P4hb, Higd2a, Frat2, Ap1g1, Hsph1, Zmynd8, Jmjd6, Hnrnpf, S100a10, Psmf1, Spart, Magoh, Ly6m, Sec24c, Gtf2f1, Zfas1, Vcam1, Sec13, Arc, Phf3, Papola, Nfkb2, Ndufs7, Fscn1, Slc66a1,
Ist1, Ociad2, Spty2d1, Upk3bl, H2ac7, Psmd3, Polg, Tecpr1, Mrpl43, Zmym6, Sesn3, Tmem33, Fhod1, Cdca2, Ran, Hspb2, Taok3, Mob4, Rab31, Zfp9, 5730596B20Rik, Mtpn, Brf1, Rpl3, Ier5,
Trip12, Stox2, Slc25a42, H2ac22, Amot, Rfx1, Tenm3, Timm13, Hspa1l, Mettl25, Ankrd29, B4galt5, Tent5a, Dnm1l, Prkdc, Itga2b, Set, Hsp90ab1, Alkbh5, Nr1h3, Eno2, Krtap2-22, Zbtb45, Taf6, Acaa1a,
Zdhhc2, Anp32e, LTO1, Gprasp2, Macrod1, Isyna1, Sgf29, Lims1, Fkbp4, Znfx1, Tpgs1, Cenpf, Prdm4, Ttc17, Gm10715, Ifi203, Utp23, Son, Dbn1, Naa50, Ankrd26, Pik3ip1, Irf2bp1, Wdfy2, Vill,
Smpdl3b, Tm7sf3, Kctd5, Mcm3ap, Polr3c, Dennd1b, Zmiz2, Tmem63b, Bcor, Med24, Sod1, Cpsf1, Ubc, Slx4ip, Tmbim4, Cflar, Mkks, Skp1, Pafah1b1, Tmem80, Fgfrl1, Sesn1, Dctn6, Myl12a, Dbndd2,
Muc13, Rbm48, Foxj1, Traf4, Slc25a15, Glt28d2, Ltbp1, Cep57, Tcea1, Cep57l1, Ccar1, Dnajb1, Aup1, Rpl6, Mt1, Plod2, Pot1a, Poldip3, Lta4h, Ang, Tubgcp4, Slc16a13, Syt8, Apoh, Eif4g2,
Ccdc107, Ddx23, Echdc1, Map1a, Cyrib, Sema4b, Slc5a12, H2bc7, Trdmt1, Tanc1, Hspbp1, Ino80, Usp36, Mrpl44, Naa16, Cltc, Mt-Cyb, Adamts1, Bpifc, Atp2c1, Tk1, Actr3, Mrpl39, Zfand2a, Serpinb6a,
Anapc10, Sec31a, Trim32, Gm37240, Mertk, Zfp335, H2ac11, Lenep, Pim3, Sh3gl1, Rpl18, Fbxo47, Mrgprf, Atp6v1a, Rragc, Acat3, Vps72, Slc25a29, Peli3, Klhl23, Elk3, Slc68a2, Cpped1, Atp6v1h, Axdnd1,
Arl4a, Clcn2, Prrg4, Phykpl, C1rl, Setx, Vps52, Mmp2, U2surp, Ints5, Vps28, Igf2bp1, Arpc2, B4gat1, Fem1b, Ski, Peak1, Swt1, Tle1, Unc93b1, Tmem177, Dnajc3, Pdzd7, Lyrm7, Zfp354b,
Ubb, Atg3, Mcoln1, Pfkl, Nudc, Top3b, Commd3, Azi2, Rtf1, Prickle1, Pik3ca, Mark4, Tmie, Rhbdl3, Ppp1r15b, Gm42674, Rnf181, Plin3, Aloxe3, Sphk2, Rpl41, Flnc, Ints2, Sec62, Ipp,
Ddx59, Dennd6b, Tcp1, Chka, Elk4, Gjb4, Gm10717, Fech, Ggh, H2bc18, Morf4l2, Rab21, Pnrc1, Sync, Cstad, Btbd19, Hspa1a, Phactr4, Klc1, Dedd2, Htra2, Zfp64, Laptm4a, Zfp560, Prdx1,
Gm5464, Ube2b, Usp3, Csk, Anapc16, Zc3hav1, Birc5, Pole4, Mgst2, Mdm2, Npr1, Ngef, Atp5f1c, Cntnap5c, Igkv8-19, Ascc3, Siae, Ilf2, Scamp3, Havcr2, Stip1, Hnrnpa2b1, Nfe2l1, Rpl38, Zfp846,
Cpne5, Sugp2, Wdr24, Dynll1, Crygs, Gga3, Herpud1, H2ac8, Xirp1, Cct5, Zfp516, Mrpl18, Cep97, Dnaja1, Lim2, Dclre1a, Fmc1, Vpreb1a, Rnf126, Bst2, Lhfpl2, Atosa, Nbr1, Bmal1, Ccdc59,
Aqp3, Lmf2, Psph, Nr1h2, Gm5444, Fmnl1, Ccnd3, Lingo3, Emid1, 5430402E10Rik, Med4, Ankrd54, Dnajb4, H2ac6, Ift140, Rbm38, Pdia3, Jun, Pdzd2, Tcl1b1, Parvb, Dnajb6, Radil, Mettl23, Plin2,
Sprr1a, Cbx6, Tbc1d31, Lgals7, Mcm4, Tgif1, Lrrc61, Traf3, Ehmt1, Rnase4, Kif5b, Arl6ip1, Dnaaf3, Frmd5, Rangap1, H2ac4, Gm10722, Gcnt2, Usp13, Psmg3, Prkag2, Lrrc28, Ube2d3, Itga6
